# complex cortical dysplasia with other brain malformations 2

Organism: Homo sapiens
Source: Rat Genome Database disease ontology annotations
Evidence codes: IAGP association of genotype and phenotype

A complex cortical dysplasia with other brain malformations that has material basis in autosomal dominant inheritance of heterozygous mutation in the kinesin family member 5C (KIF5C) gene on chromosome 2q23.

Genes annotated directly (1):
- KIF5C (kinesin family member 5C): IAGP from ClinVar; IAGP from OMIM; IAGP from ClinVar PMID:23033978; 4 more

Identifier: DOID:0090133
Synonyms: CDCBM2
Parent terms: is a autosomal dominant disease; is a complex cortical dysplasia with other brain malformations
